# AKT2 (AKT serine/threonine kinase 2)

Organism: Homo sapiens
Source: KEA3, PhosphoSitePlus 2021 library
Content: substrates from PhosphoSitePlus

Substrates (29):
ADAR, ADARB1, ANKRD2, ATP7A, C2CD5, CBY1, CHUK, CTNNB1, EDC3, EGFR, ESR1, EZR, FLNC, GAPDH, GATA6, H3C1, HTRA2, KHSRP, MAP3K5, NF2, PDK1, PHB2, PIP5K1C, PKP1, PPIF,
RACGAP1, SH3RF1, WIPF1, XIAP
